Gene set: increased dendritic cell number
Species: Mus musculus (genes given as human orthologs)
Database: Harmonizome dataset MPO Gene-Phenotype Associations
Description: greater number of a cells of hematopoietic origin, typically resident in particular tissues, specialized in the uptake, processing, and transport of antigens to lymph nodes for the purpose of stimulating an immune response via T cell activation (Mammalian Phenotype Ontology, MP_0008126)
Link: http://www.informatics.jax.org/searches/Phat.cgi?id=MP:0008126
Set type: phenotype
Association: gene-phenotype associations from phenotyping studies of knockout mice
Measurement: association by various assays depending on phenotype

Genes (20):
- ABCG1 (ATP binding cassette subfamily G member 1)
- ADA (adenosine deaminase)
- AIRE (autoimmune regulator)
- CX3CR1 (C-X3-C motif chemokine receptor 1)
- FOXP3 (forkhead box P3)
- IL10 (interleukin 10)
- IL18 (interleukin 18)
- INPP5D (inositol polyphosphate-5-phosphatase D)
- ITGB2 (integrin subunit beta 2)
- LAIR1 (leukocyte associated immunoglobulin like receptor 1)
- MAVS (mitochondrial antiviral signaling protein)
- MYD88 (MYD88 innate immune signal transduction adaptor)
- PLA2G2D (phospholipase A2 group IID)
- PTPN22 (protein tyrosine phosphatase non-receptor type 22)
- RUNX3 (RUNX family transcription factor 3)
- TNF (tumor necrosis factor)
- TRAF3IP2 (TRAF3 interacting protein 2)
- TYROBP (transmembrane immune signaling adaptor TYROBP)
- XCL1 (X-C motif chemokine ligand 1)
- ZBTB46 (zinc finger and BTB domain containing 46)
